Cenarchaeum symbiosum A: curated Gene Ontology annotations
Source: UniProt-GOA
Evidence codes: EXP inferred from experiment; IGI genetic interaction; ISS sequence or structural similarity

cytoplasm (cellular component, GO:0005737)
- thrS (Threonine--tRNA ligase): located in, ISS

fructose 1,6-bisphosphate 1-phosphatase activity (molecular function, GO:0042132)
- fbp (Fructose-1,6-bisphosphate aldolase/phosphatase): enables, EXP PMID:20348906

fructose-bisphosphate aldolase activity (molecular function, GO:0004332)
- fbp: enables, EXP PMID:20348906

threonine-tRNA ligase activity (molecular function, GO:0004829)
- thrS: enables, ISS

DNA-templated transcription termination (biological process, GO:0006353)
- fttA (Transcription termination factor FttA): involved in, IGI with UniProtKB:Q6LZD5 PMID:32857850; involved in, IGI with UniProtKB:Q6LZD5 PMID:34964713
